BRAT1
Homo sapiens, Harmonizome dataset Pathway Commons Protein-Protein Interactions

BRCA1-associated ATM activator 1. The protein encoded by this ubiquitously expressed gene interacts with the tumor suppressing BRCA1 (breast cancer 1) protein and and the ATM (ataxia telangiectasia mutated) protein. ATM is thought to be a master controller of cell cycle checkpoint signalling pathways that are required for cellular responses to DNA damage such as double-strand breaks that are induced by ionizing radiation and complexes with BRCA1 in the multi-protein complex BASC (BRAC1-associated genome surveillance complex). The protein encoded by this gene is thought to play a role in the DNA damage pathway regulated by BRCA1 and ATM. [provided by RefSeq, Mar 2012] (NCBI Entrez Gene Database, 221927)

Link: http://www.ncbi.nlm.nih.gov/gene/221927
Set type: interacting protein
Association: protein-protein associations from low-throughput or high-throughput protein-protein interaction data
Measurement: association by data aggregation

Genes (6):
SUMO2, ATM, UBC, VCP, USP48, BRCA1
